Organism: Mus musculus
Source: Enrichr library KEGG 2019 Mouse
Set type: genes taking part in a curated pathway
Resource: https://www.kegg.jp/

Genes (48):
- Il4i1 (interleukin 4 induced 1)
- 4930438A08Rik (RIKEN cDNA 4930438A08 gene)
- Aox1 (aldehyde oxidase 1)
- Maob (monoamine oxidase B)
- Ido1 (indoleamine 2,3-dioxygenase 1)
- Cyp1a1 (cytochrome P450, family 1, subfamily a, polypeptide 1)
- Kmo (kynurenine 3-monooxygenase)
- Gcdh (glutaryl-Coenzyme A dehydrogenase)
- Aldh8a1 (aldehyde dehydrogenase 8 family, member A1)
- Maoa (monoamine oxidase A)
- Aldh1b1 (aldehyde dehydrogenase 1 family, member B1)
- Aldh9a1 (aldehyde dehydrogenase 9, subfamily A1)
- Tph1 (tryptophan hydroxylase 1)
- Il4i1b (interleukin 4 induced 1B)
- Aox4 (aldehyde oxidase 4)
- Dld (dihydrolipoamide dehydrogenase)
- Aadat (aminoadipate aminotransferase)
- Afmid (arylformamidase)
- Echs1 (enoyl Coenzyme A hydratase, short chain, 1, mitochondrial)
- Hadha (hydroxyacyl-CoA dehydrogenase trifunctional multienzyme complex subunit alpha)
- Tph2 (tryptophan hydroxylase 2)
- Dhtkd1 (dehydrogenase E1 and transketolase domain containing 1)
- Kyat1 (kynurenine aminotransferase 1)
- Haao (3-hydroxyanthranilate 3,4-dioxygenase)
- Cyp1a2 (cytochrome P450, family 1, subfamily a, polypeptide 2)
- Aldh3a2 (aldehyde dehydrogenase family 3, subfamily A2)
- Kynu (kynureninase)
- Aox2 (aldehyde oxidase 2)
- Ddc (dopa decarboxylase)
- Acmsd (amino carboxymuconate semialdehyde decarboxylase)
- Kyat3 (kynurenine aminotransferase 3)
- Acat2 (acetyl-Coenzyme A acetyltransferase 2)
- Acat1 (acetyl-Coenzyme A acetyltransferase 1)
- Tdo2 (tryptophan 2,3-dioxygenase)
- Aldh7a1 (aldehyde dehydrogenase family 7, member A1)
- Aanat (arylalkylamine N-acetyltransferase)
- Aox3 (aldehyde oxidase 3)
- Ehhadh (enoyl-Coenzyme A, hydratase/3-hydroxyacyl Coenzyme A dehydrogenase)
- Asmt (acetylserotonin O-methyltransferase)
- Cyp1b1 (cytochrome P450, family 1, subfamily b, polypeptide 1)
- Ido2 (indoleamine 2,3-dioxygenase 2)
- Aoc1 (amine oxidase, copper-containing 1)
- Dlst (dihydrolipoamide S-succinyltransferase)
- Aldh2 (aldehyde dehydrogenase 2, mitochondrial)
- Inmt (indolethylamine N-methyltransferase)
- Cat (catalase)
- Lao1 (L-amino acid oxidase 1)
- Hadh (hydroxyacyl-Coenzyme A dehydrogenase)

Gene set: Tryptophan metabolism
